# negative regulation of thymocyte apoptotic process

Organism: Homo sapiens
Source: Harmonizome dataset GO Biological Process Annotations 2015
Set type: biological process

Any process that stops, prevents, or reduces the frequency, rate or extent of thymocyte death by apoptotic process. (Gene Ontology, GO_0070244)

Genes (7):
- ADA (adenosine deaminase)
- BLM (BLM RecQ like helicase)
- BMP4 (bone morphogenetic protein 4)
- HIF1A (hypoxia inducible factor 1 subunit alpha)
- JAK3 (Janus kinase 3)
- RAG1 (recombination activating 1)
- RORC (RAR related orphan receptor C)

Link: http://amigo.geneontology.org/amigo/term/GO:0070244
